mitochondrial electron transport, ubiquinol to cytochrome c
Drosophila melanogaster, Gene Ontology annotations

The transfer of electrons from ubiquinol to cytochrome c that occurs during oxidative phosphorylation, mediated by the multisubunit enzyme known as complex III.

Identifier: GO:0006122
Parent terms: is a aerobic electron transport chain; part of mitochondrial ATP synthesis coupled electron transport
Aspect: biological process
Evidence codes: IBA biological aspect of ancestor; IEA electronic annotation; ISS sequence or structural similarity; NAS non-traceable author statement

Genes annotated directly (16):
- UQCR-11 (Ubiquinol-cytochrome c reductase 11 kDa subunit): involved in, NAS PMID:15693940; IEA; ISS; IBA
- Cyt-c-d (Cytochrome c distal): involved in, IBA
- UQCR-14L (Ubiquinol-cytochrome c reductase 14 kDa subunit-like): involved in, NAS PMID:15693940; IEA; ISS; IBA
- Cyt-c1L (Cytochrome c1-like): involved in, NAS PMID:15693940; ISS; IBA
- UQCR-C1 (Ubiquinol-cytochrome c reductase core protein 1): involved in, NAS PMID:15693940
- UQCR-C2 (Ubiquinol-cytochrome c reductase core protein 2): involved in, NAS PMID:15693940; ISS
- Cyt-c-p (Cytochrome c proximal): involved in, IBA
- mt:Cyt-b (mitochondrial Cytochrome b): involved in, NAS PMID:15693940; IBA
- RFeSP (Rieske iron-sulfur protein): involved in, NAS PMID:15693940; ISS; IBA
- Cyt-c1 (Cytochrome c1): involved in, NAS PMID:15693940; ISS; IBA
- UQCR-6.4L (Ubiquinol-cytochrome c reductase 6.4 kDa subunit-like): involved in, NAS PMID:15693940; IEA
- UQCR-6.4 (Ubiquinol-cytochrome c reductase 6.4 kDa subunit): involved in, NAS PMID:15693940; IEA
- UQCR-11L (Ubiquinol-cytochrome c reductase 11 kDa subunit-like): involved in, NAS PMID:15693940; IEA; ISS; IBA
- UQCR-Q (Ubiquinol-cytochrome c reductase ubiquinone-binding protein): involved in, NAS PMID:15693940; IEA; ISS; IBA
- UQCR-14 (Ubiquinol-cytochrome c reductase 14 kDa subunit): involved in, NAS PMID:15693940; IEA; ISS; IBA
- ox (oxen): involved in, NAS PMID:15693940; IEA; ISS; IBA

Complexes and other annotated entities (2):
- Mitochondrial respiratory chain complex III, testis-specific variant: involved in, NAS PMID:15693940
- Mitochondrial respiratory chain complex III: involved in, NAS PMID:15693940
